NUP54 (Homo sapiens): relations recorded in MSigDB transcription factor motif sets

NUP54 has its expression controlled by FOXO4; GTF2A1; GTF2A2; HOXA4; NFE2L1; PAX2; PITX2; TP53; ZEB1.